Autosomal recessive spastic paraplegia type 18 ORPHA:209951
Homo sapiens, Enrichr library Orphanet Augmented 2021

Set type: genes associated with a disease
Resource: http://www.orphadata.org/

Genes (101):
- ACACA (acetyl-CoA carboxylase alpha)
- ADAM9 (ADAM metallopeptidase domain 9)
- ADGRA3 (adhesion G protein-coupled receptor A3)
- ADH5 (alcohol dehydrogenase 5 (class III), chi polypeptide)
- ALDH18A1 (aldehyde dehydrogenase 18 family member A1)
- ANKRD50 (ankyrin repeat domain 50)
- APLP2 (amyloid beta precursor like protein 2)
- ARL1 (ARF like GTPase 1)
- ATP13A3 (ATPase 13A3)
- ATP2A2 (ATPase sarcoplasmic/endoplasmic reticulum Ca2+ transporting 2)
- ATRN (attractin)
- BPNT2 (3'(2'), 5'-bisphosphate nucleotidase 2)
- CALR (calreticulin)
- CALU (calumenin)
- CANX (calnexin)
- CAPRIN1 (cell cycle associated protein 1)
- CCDC47 (coiled-coil domain containing 47)
- CLDN12 (claudin 12)
- CLTC (clathrin heavy chain)
- CMTM4 (CKLF like MARVEL transmembrane domain containing 4)
- CNOT12 (CCR4-NOT transcription complex subunit 12)
- COPB2 (coat protein complex I subunit beta 2)
- COPG2 (coat protein complex I subunit gamma 2)
- CPD (carboxypeptidase D)
- CTNNB1 (catenin beta 1)
- CTNND1 (catenin delta 1)
- DAG1 (dystroglycan 1)
- DDX42 (DEAD-box helicase 42)
- DLG5 (discs large MAGUK scaffold protein 5)
- DPY19L4 (dpy-19 like 4)
- EIF2AK4 (eukaryotic translation initiation factor 2 alpha kinase 4)
- ELMOD2 (ELMO domain containing 2)
- ERI2 (ERI1 exoribonuclease family member 2)
- ERLIN1 (ER lipid raft associated 1)
- ERLIN2 (ER lipid raft associated 2)
- EXT2 (exostosin glycosyltransferase 2)
- FAF2 (Fas associated factor family member 2)
- FAT1 (FAT atypical cadherin 1)
- FKBP9 (FKBP prolyl isomerase 9)
- FKTN (fukutin)
- FLNB (filamin B)
- GANAB (glucosidase II alpha subunit)
- GFPT1 (glutamine--fructose-6-phosphate transaminase 1)
- GOLM1 (golgi membrane protein 1)
- GPR107 (G protein-coupled receptor 107)
- HACD3 (3-hydroxyacyl-CoA dehydratase 3)
- HDLBP (high density lipoprotein binding protein)
- HECTD1 (HECT domain E3 ubiquitin protein ligase 1)
- HSP90B1 (heat shock protein 90 beta family member 1)
- HYOU1 (hypoxia up-regulated 1)
- IARS2 (isoleucyl-tRNA synthetase 2, mitochondrial)
- ICMT (isoprenylcysteine carboxyl methyltransferase)
- IDH1 (isocitrate dehydrogenase (NADP(+)) 1)
- IFT70A (intraflagellar transport 70A)
- IPO7 (importin 7)
- JADE3 (jade family PHD finger 3)
- KCTD3 (potassium channel tetramerization domain containing 3)
- KDELR2 (KDEL endoplasmic reticulum protein retention receptor 2)
- LAMC1 (laminin subunit gamma 1)
- LARS2 (leucyl-tRNA synthetase 2, mitochondrial)
- LGR4 (leucine rich repeat containing G protein-coupled receptor 4)
- LMAN1 (lectin, mannose binding 1)
- LRIG3 (leucine rich repeats and immunoglobulin like domains 3)
- LRP11 (LDL receptor related protein 11)
- LRPPRC (leucine rich pentatricopeptide repeat containing)
- MBTPS2 (membrane bound transcription factor peptidase, site 2)
- MLEC (malectin)
- MPZL1 (myelin protein zero like 1)
- MTFR1 (mitochondrial fission regulator 1)
- NFE2L1 (NFE2 like bZIP transcription factor 1)
- NUCKS1 (nuclear casein kinase and cyclin dependent kinase substrate 1)
- NUDT12 (nudix hydrolase 12)
- OCRL (OCRL inositol polyphosphate-5-phosphatase)
- PCYOX1 (prenylcysteine oxidase 1)
- PDIA6 (protein disulfide isomerase family A member 6)
- PGM3 (phosphoglucomutase 3)
- POFUT1 (protein O-fucosyltransferase 1)
- PRKCI (protein kinase C iota)
- PRRC1 (proline rich coiled-coil 1)
- RAD23B (RAD23 nucleotide excision repair protein B)
- RCN1 (reticulocalbin 1)
- RHBDF1 (rhomboid 5 homolog 1)
- RRBP1 (ribosome binding protein 1)
- RYK (receptor like tyrosine kinase)
- SCARB2 (scavenger receptor class B member 2)
- SLC30A9 (solute carrier family 30 member 9)
- SLC39A7 (solute carrier family 39 member 7)
- SOCS6 (suppressor of cytokine signaling 6)
- STT3A (STT3 oligosaccharyltransferase complex catalytic subunit A)
- TCAF1 (TRPM8 channel associated factor 1)
- TEAD3 (TEA domain transcription factor 3)
- TM9SF3 (transmembrane 9 superfamily member 3)
- TMED10 (transmembrane p24 trafficking protein 10)
- TOMM70 (translocase of outer mitochondrial membrane 70)
- TTC23 (tetratricopeptide repeat domain 23)
- TTC8 (tetratricopeptide repeat domain 8)
- UBFD1 (ubiquitin family domain containing 1)
- USO1 (USO1 vesicle transport factor)
- YAP1 (Yes1 associated transcriptional regulator)
- ZDHHC9 (zDHHC palmitoyltransferase 9)
- ZNF664 (zinc finger protein 664)
